Organism: Gallus gallus
Source: Gene Ontology annotations
Aspect: molecular function
Evidence codes: IBA biological aspect of ancestor; IEA electronic annotation

Genes annotated directly (4):
- IL6R (interleukin 6 receptor): enables, IBA
- IL6ST (interleukin 6 signal transducer): contributes to, IEA
- CNTFR (ciliary neurotrophic factor receptor): enables, IBA
- IL11RA (interleukin 11 receptor subunit alpha): enables, IBA

GO term: interleukin-11 binding
Binding to interleukin-11.
Identifier: GO:0019970
Synonyms: IL-11 binding
Parent terms: is a growth factor binding; is a cytokine binding
